# Otic progenitor cell, Inner Ear

Organism: Mus musculus
Source: CellMarker 2.0
Tissue: Inner Ear
Condition: normal

Marker genes (1):
- Sox2 (SRY (sex determining region Y)-box 2): experiment (PMID 33472062)

Cell Ontology: CL:0011026
Papers: Greater epithelial ridge cells are the principal organoid-forming progenitors of the mouse cochlea. Cell reports 2021 (PMID 33472062)
